# ribosomal large subunit export from nucleus (GO:0000055)

Organism: Saccharomyces cerevisiae
Source: YeastEnrichr library GO Biological Process 2018
Set type: genes annotated to a Gene Ontology biological process

Genes (28):
- MEX67 (Mex67p)
- NUP116 (FG-nucleoporin NUP116)
- BCP1 (protein-transporting protein BCP1)
- NUP1 (FG-nucleoporin NUP1)
- NSP1 (FG-nucleoporin NSP1)
- NUP85 (Nup85p)
- BUD20 (Bud20p)
- MTR2 (Mtr2p)
- SDA1 (Sda1p)
- RPL40A (ubiquitin-60S ribosomal protein eL40 RPL40A fusion protein)
- NUP120 (Nup120p)
- LOC1 (Loc1p)
- RPL40B (ubiquitin-60S ribosomal protein eL40 RPL40B fusion protein)
- RIX7 (putative AAA family ATPase RIX7)
- ECM1 (Ecm1p)
- NIC96 (linker nucleoporin NIC96)
- NUP82 (linker nucleoporin NUP82)
- NUP159 (FG-nucleoporin NUP159)
- NUP49 (FG-nucleoporin NUP49)
- RRS1 (ribosome biogenesis protein RRS1)
- NOP53 (Nop53p)
- NUG1 (RNA-binding GTPase NUG1)
- NMD3 (ribosome-binding protein NMD3)
- RPF1 (rRNA-binding ribosome biosynthesis protein RPF1)
- JJJ1 (Jjj1p)
- NOG2 (putative GTPase NOG2)
- ARX1 (putative hydrolase)
- CRM1 (exportin CRM1)
